Organism: Xenopus laevis
Source: Alliance of Genome Resources disease annotations
Evidence codes: IEA electronic annotation

Associated genes (1):
- dhodh.L (dihydroorotate dehydrogenase (quinone) L homeolog): implicated via orthology, IEA based on DHODH (Hsa)

Disease: postaxial acrofacial dysostosis
A syndrome characterized by severe micrognathia, cleft lip and/or palate, hypoplasia or aplasia of the postaxial elements of the limbs, coloboma of the eyelids, cup-shaped ears, and supernumerary nipples that has material basis in homozygous or compound heterozygous mutation in DHODH on 16q22.2.
Identifier: DOID:0111259
Synonyms: acrofacial dysostosis, Genee-Wiedmann type; DHODH-RELATED CONDITION; Genee-Wiedemann acrofacial dysostosis; Genee-Wiedemann syndrome; mandibulfacial dysostosis with postaxial limb anomalies; Miller syndrome
Parent terms: is a autosomal recessive disease; is a syndrome; is a Micrognathism; is a Congenital Limb Deformities; is a Multiple Abnormalities; is a Mandibulofacial Dysostosis
